# deoxycytidine

Organism: Homo sapiens
Source: Harmonizome dataset GeneRIF Biological Term Annotations
Set type: biological term
Association: gene-biological term associations from literature-supported statements describing functions of genes
Measurement: association by literature curation

Genes (19):
- ADK (adenosine kinase)
- APOBEC3G (apolipoprotein B mRNA editing enzyme catalytic subunit 3G)
- CDA (cytidine deaminase)
- CMPK1 (cytidine/uridine monophosphate kinase 1)
- CSNK1D (casein kinase 1 delta)
- DCK (deoxycytidine kinase)
- DCTPP1 (dCTP pyrophosphatase 1)
- DGUOK (deoxyguanosine kinase)
- IL15 (interleukin 15)
- IL2 (interleukin 2)
- IL7 (interleukin 7)
- NT5C1A (5'-nucleotidase, cytosolic IA)
- POLH (DNA polymerase eta)
- RRM2 (ribonucleotide reductase regulatory subunit M2)
- SP1 (Sp1 transcription factor)
- TK1 (thymidine kinase 1)
- TYMP (thymidine phosphorylase)
- TYMS (thymidylate synthetase)
- USF1 (upstream transcription factor 1)
